Organism: Saccharomyces cerevisiae S288C
Source: Gene Ontology annotations
Aspect: biological process
Evidence codes: IBA biological aspect of ancestor; IDA direct assay; IEA electronic annotation; IGI genetic interaction; IMP mutant phenotype; IPI physical interaction

Genes annotated directly (7):
- ABD1 (mRNA (guanine-N7)-methyltransferase): involved in, IDA PMID:7623811; IEA; IBA
- CDC28 (cyclin-dependent serine/threonine-protein kinase CDC28): involved in, IMP PMID:22689984
- CEG1 (mRNA guanylyltransferase): involved in, IDA PMID:15226422; IMP PMID:8718687; IEA; IBA
- CET1 (polynucleotide 5'-phosphatase): involved in, IDA PMID:15226422; IPI with CEG1 PMID:9345280; IBA
- CTL1 (polynucleotide 5'-phosphatase): involved in, IBA
- KIN28 (TFIIH complex serine/threonine-protein kinase subunit KIN28): involved in, IMP PMID:22689984
- SPT4 (transcription elongation factor SPT4): involved in, IGI with CEG1 PMID:12556496

Complexes and other annotated entities (1):
- mRNA capping enzyme complex: involved in, IDA PMID:15226422

GO term: 7-methylguanosine mRNA capping
The sequence of enzymatic reactions by which the mRNA 5' cap structure, an inverted 7-methylguanosine linked via a 5'-5' triphosphate bridge (m7G(5')ppp(5')X) to the first transcribed residue, is added to a nascent transcript. Additional methylation can occur on the ribose sugars of the first and second nucleotides adjacent to the m7G nRNA cap. These methylations are often referred to as N6,2'-O-dimethyladenosine (m6,2A) and N6,2'-O-dimethylguanosine (m6,2G), respectively.
Identifier: GO:0006370
Synonyms: 5' mRNA capping; 5'-end mRNA processing; mRNA capping
Parent terms: is a mRNA processing; is a 7-methylguanosine RNA capping
